microRNA set: positive regulation of activated T cell proliferation (GO:0042104)
Species: Rattus norvegicus
Database: miEAA, GO Annotations indirect mature

microRNAs (5):
rno-miR-1-3p, rno-miR-141-3p, rno-miR-206-3p, rno-miR-320-3p, rno-miR-499-5p
